GO term: cannabinoid receptor activity
Species: Sus scrofa
Database: Gene Ontology annotations
Description: Combining with a cannabinoid to initiate a change in cell activity. Cannabinoids are a class of diverse chemical compounds that include the endocannabinoids and the phytocannabinoids.
Identifier: GO:0004949
Synonyms: cannaboid receptor
Parent terms: is a G protein-coupled receptor activity
Aspect: molecular function
Evidence codes: IBA biological aspect of ancestor; IEA electronic annotation

Genes annotated directly (3):
- CNR1 (cannabinoid receptor 1): enables, IEA
- CNR2 (cannabinoid receptor 2): enables, IEA; IBA
- GPR55 (G protein-coupled receptor 55): enables, IBA; IEA
